Organism: Homo sapiens
Source: miEAA, miRPathDB GO Biological process mature

microRNAs (1):
- hsa-miR-29b-3p

microRNA set: mast cell differentiation
